PMC5192180-ncomms13853-s3.xlsx-AurB Substrate Array -ranked-Protein AURKB
Homo sapiens, Enrichr library Rummagene kinases

Study: PMC5192180
Set type: gene sets mined from supplementary tables of open-access papers
Resource: https://rummagene.com/

Genes (45):
HSP90AB1 RPS10 MPHOSPH10 SH2D4A NELFE RBM14 CENPA LMO7 CDCA5 NUSAP1 RACGAP1 DDA1 NDC80 INCENP DDX52 KNL1 CCDC86 GFAP SSH3 KIF23 HMGN2 VIM CLIP1 DDX3X WWC1
BIRC6 KIF2C AURKB PARD3 RPL8 DSN1 CAVIN1 COBLL1 ZWINT RIF1 H3-3A HSP90AB3P RBM14-RBM4 PPHLN1 RBM3 MISP RPL21 UTP3 RBMX H3-5
